Organism: Homo sapiens
Source: miEAA, TransmiR Transcription factors precursor

microRNAs (6):
hsa-mir-12136, hsa-mir-128-2, hsa-mir-1296, hsa-mir-613, hsa-mir-620, hsa-mir-6502

microRNA set: MLLT1
